Organism: Homo sapiens
Source: Enrichr library Rummagene signatures
Set type: gene sets mined from supplementary tables of open-access papers
Resource: https://rummagene.com/

Labelled down (16):
- AGT (angiotensinogen)
- APOB (apolipoprotein B)
- APOD (apolipoprotein D)
- CD36 (CD36 molecule (CD36 blood group))
- CHST11 (carbohydrate sulfotransferase 11)
- DDIT4 (DNA damage inducible transcript 4)
- GPD1 (glycerol-3-phosphate dehydrogenase 1)
- HADH (hydroxyacyl-CoA dehydrogenase)
- LEP (leptin)
- PID1 (phosphotyrosine interaction domain containing 1)
- PRKCE (protein kinase C epsilon)
- PSMD14 (proteasome 26S subunit, non-ATPase 14)
- PSMD5 (proteasome 26S subunit, non-ATPase 5)
- SCD (stearoyl-CoA desaturase)
- SNAI1 (snail family transcriptional repressor 1)
- STAR (steroidogenic acute regulatory protein)

Gene list: PMC9538974-JCB 202111137 TableS3.xlsx-AD16 EX527 Down Genes GO BP-Unnamed 17
Study: PMC9538974
